# Refractory anemia with excess blasts in transformation (clinical)

Organism: Homo sapiens
Source: Enrichr library DisGeNET
Set type: genes associated with a disease
Resource: https://www.disgenet.org

Genes (17):
FANCB EPO MLF1 CDKN2B RARS1 IL6 CRLF1 TNF CSF3 SAGE1 CD34 FLT3 NPM1 SPN BCL2 DAPK1 CAT
